GO term: NADPH regeneration
Species: Canis lupus familiaris
Database: Gene Ontology annotations
Description: A metabolic process that replenishes the cellular or compartmental pool of NADPH by transfer of reducing equivalents from a donor substrate to NADP+, independent of the route or compartment involved.
Identifier: GO:0006740
Synonyms: NADP (reduced) regeneration; NADPH replenishment; reduced NADP regeneration; reduced nicotinamide adenine dinucleotide phosphate regeneration
Parent terms: is a generation of precursor metabolites and energy; is a NADP+ metabolic process
Child terms with annotated genes: pentose-phosphate shunt (11); pentose-phosphate shunt, oxidative branch (4)
Aspect: biological process
Evidence codes: IBA biological aspect of ancestor; IEA electronic annotation

Genes annotated directly (4):
- IDH1 (isocitrate dehydrogenase (NADP(+)) 1): involved in, IEA
- NNT (nicotinamide nucleotide transhydrogenase): involved in, IBA; IEA
- ALDH1L2 (aldehyde dehydrogenase 1 family member L2): involved in, IEA
- ACO1 (aconitase 1): involved in, IEA

Further genes annotated to more specific terms (11):
- G6PD (glucose-6-phosphate dehydrogenase)
- H6PD (hexose-6-phosphate dehydrogenase/glucose 1-dehydrogenase)
- PGD (phosphogluconate dehydrogenase)
- PGLS (6-phosphogluconolactonase)
- PRPS2 (phosphoribosyl pyrophosphate synthetase 2)
- RBKS (ribokinase)
- RPE (ribulose-5-phosphate-3-epimerase)
- RPIA (ribose 5-phosphate isomerase A)
- SHPK (sedoheptulokinase)
- TALDO1 (transaldolase 1)
- TKT (transketolase)
